break
Homo sapiens, Harmonizome dataset GeneRIF Biological Term Annotations

Set type: biological term
Association: gene-biological term associations from literature-supported statements describing functions of genes
Measurement: association by literature curation

Genes (143):
- XRCC4 (X-ray repair cross complementing 4)
- PML (PML nuclear body scaffold)
- FRA6E (fragile site, aphidicolin type, common, fra(6)(q26))
- RAD51 (RAD51 recombinase)
- NEK1 (NIMA related kinase 1)
- RECQL (RecQ like helicase)
- COL1A1 (collagen type I alpha 1 chain)
- RAD18 (RAD18 E3 ubiquitin protein ligase)
- FANCD2 (FA complementation group D2)
- EGFR (epidermal growth factor receptor)
- IGF1R (insulin like growth factor 1 receptor)
- FXN (frataxin)
- TP53 (tumor protein p53)
- IGF2 (insulin like growth factor 2)
- BRCA2 (BRCA2 DNA repair associated)
- REV3L (REV3 like, DNA directed polymerase zeta catalytic subunit)
- MSH6 (mutS homolog 6)
- IL15RA (interleukin 15 receptor subunit alpha)
- RAD54B (RAD54 homolog B)
- DCLRE1C (DNA cross-link repair 1C)
- BRCA1 (BRCA1 DNA repair associated)
- SIRT6 (sirtuin 6)
- NAMPT (nicotinamide phosphoribosyltransferase)
- RTEL1 (regulator of telomere elongation helicase 1)
- UIMC1 (ubiquitin interaction motif containing 1)
- TOP2B (DNA topoisomerase II beta)
- PSME3 (proteasome activator subunit 3)
- H2AX (H2A.X variant histone)
- RPA4 (replication protein A4)
- HMGA2 (high mobility group AT-hook 2)
- RNF40 (ring finger protein 40)
- ATR (ATR checkpoint kinase)
- HIPK2 (homeodomain interacting protein kinase 2)
- APP (amyloid beta precursor protein)
- FSCN1 (fascin actin-bundling protein 1)
- PSG2 (pregnancy specific beta-1-glycoprotein 2)
- RBBP8 (RB binding protein 8, endonuclease)
- DTX3L (deltex E3 ubiquitin ligase 3L)
- APLF (aprataxin and PNKP like factor)
- WRN (WRN RecQ like helicase)
- AR (androgen receptor)
- SETX (senataxin)
- CPA6 (carboxypeptidase A6)
- NIPA2 (NIPA magnesium transporter 2)
- REV1 (REV1 DNA directed polymerase)
- IL7 (interleukin 7)
- ALK (ALK receptor tyrosine kinase)
- HRAS (HRas proto-oncogene, GTPase)
- BCL2 (BCL2 apoptosis regulator)
- RAD51B (RAD51 paralog B)
- PARP9 (poly(ADP-ribose) polymerase family member 9)
- TUBGCP5 (tubulin gamma complex component 5)
- LIG4 (DNA ligase 4)
- RAD50 (RAD50 double strand break repair protein)
- BCL10 (BCL10 immune signaling adaptor)
- TOP2A (DNA topoisomerase II alpha)
- JAK2 (Janus kinase 2)
- FGFR1 (fibroblast growth factor receptor 1)
- NBN (nibrin)
- ATM (ATM serine/threonine kinase)
- IL15 (interleukin 15)
- PRKN (parkin RBR E3 ubiquitin protein ligase)
- CALCA (calcitonin related polypeptide alpha)
- CYFIP1 (cytoplasmic FMR1 interacting protein 1)
- PSMD14 (proteasome 26S subunit, non-ATPase 14)
- PICALM (phosphatidylinositol binding clathrin assembly protein)
- RAD54L (RAD54 like)
- ACTR5 (actin related protein 5)
- XRCC1 (X-ray repair cross complementing 1)
- MIR429 (microRNA 429)
- ILF2 (interleukin enhancer binding factor 2)
- CCNA1 (cyclin A1)
- RSF1 (remodeling and spacing factor 1)
- AKT1 (AKT serine/threonine kinase 1)
- XRCC5 (X-ray repair cross complementing 5)
- DEK (DEK proto-oncogene)
- CECR2 (CECR2 histone acetyl-lysine reader)
- NIPA1 (NIPA magnesium transporter 1)
- RNF168 (ring finger protein 168)
- XRCC6 (X-ray repair cross complementing 6)
- HERC2 (HECT and RLD domain containing E3 ubiquitin protein ligase 2)
- MDM2 (MDM2 proto-oncogene)
- LIG3 (DNA ligase 3)
- MMP9 (matrix metallopeptidase 9)
- PMS2 (PMS1 homolog 2, mismatch repair system component)
- PRKDC (protein kinase, DNA-activated, catalytic subunit)
- CDK2 (cyclin dependent kinase 2)
- MYC (MYC proto-oncogene, bHLH transcription factor)
- COL4A5 (collagen type IV alpha 5 chain)
- MTA1 (metastasis associated 1)
- PARP1 (poly(ADP-ribose) polymerase 1)
- ILF3 (interleukin enhancer binding factor 3)
- TDP1 (tyrosyl-DNA phosphodiesterase 1)
- EEF1E1 (eukaryotic translation elongation factor 1 epsilon 1)
- BLM (BLM RecQ like helicase)
- MRE11 (MRE11 double strand break repair nuclease)
- APTX (aprataxin)
- ERCC1 (ERCC excision repair 1, endonuclease non-catalytic subunit)
- XRCC2 (X-ray repair cross complementing 2)
- WT1 (WT1 transcription factor)
- NME1 (NME/NM23 nucleoside diphosphate kinase 1)
- PARD3 (par-3 family cell polarity regulator)
- POLM (DNA polymerase mu)
- INO80 (INO80 complex ATPase subunit)
- MDM4 (MDM4 regulator of p53)
- RNF8 (ring finger protein 8)
- XRCC3 (X-ray repair cross complementing 3)
- BTG2 (BTG anti-proliferation factor 2)
- BCR (BCR activator of RhoGEF and GTPase)
- USP28 (ubiquitin specific peptidase 28)
- SNCA (synuclein alpha)
- PNKP (polynucleotide kinase 3'-phosphatase)
- MTOR (mechanistic target of rapamycin kinase)
- CYREN (cell cycle regulator of NHEJ)
- TOP1 (DNA topoisomerase I)
- BTBD2 (BTB domain containing 2)
- SIRT1 (sirtuin 1)
- BIRC5 (baculoviral IAP repeat containing 5)
- FLNA (filamin A)
- MAD2L2 (mitotic arrest deficient 2 like 2)
- NHEJ1 (non-homologous end joining factor 1)
- ESCO2 (establishment of sister chromatid cohesion N-acetyltransferase 2)
- PARG (poly(ADP-ribose) glycohydrolase)
- GEN1 (GEN1 structure-specific endonuclease)
- H2AZ1 (H2A.Z variant histone 1)
- RAD52 (RAD52 DNA repair protein)
- TP53BP1 (tumor protein p53 binding protein 1)
- PIK3CG (phosphatidylinositol-4,5-bisphosphate 3-kinase catalytic subunit gamma)
- NABP2 (nucleic acid binding protein 2)
- PDGFB (platelet derived growth factor subunit B)
- RNF169 (ring finger protein 169)
- BBC3 (BCL2 binding component 3)
- AURKA (aurora kinase A)
- SUB1 (SUB1 regulator of transcription)
- UBE2N (ubiquitin conjugating enzyme E2 N)
- ERCC4 (ERCC excision repair 4, endonuclease catalytic subunit)
- TERF2 (telomeric repeat binding factor 2)
- PARP3 (poly(ADP-ribose) polymerase family member 3)
- MSH2 (mutS homolog 2)
- DNA2 (DNA replication helicase/nuclease 2)
- PPM1D (protein phosphatase, Mg2+/Mn2+ dependent 1D)
- MLLT10 (MLLT10 histone lysine methyltransferase DOT1L cofactor)
- KDM4D (lysine demethylase 4D)
